# REPIN1 (replication initiator 1)

Organism: Homo sapiens
Source: ChEA3, ARCHS4 co-expression library
Content: the 300 genes whose expression follows the factor's most closely across public RNA-seq samples

Co-expressed genes (300):
PRRC2A, U2AF2, INTS1, CLUH, SCRIB, SLC4A2, MAZ, BAG6, TMEM259, PCNX3, ZNF598, PRKCSH, UPF1, PPP6R1, SCAF1, NELFB, HNRNPL, VARS1, TRIM28, FBRSL1, EEF2, INPPL1, MOGS, NACC1, PRPF19,
TRAF7, SREBF2, HDGF, TAOK2, ZNF865, SNRNP70, RAVER1, CAPN15, HNRNPUL1, ERF, CENPB, GANAB, ZMIZ2, IRAK1, HCFC1, SMG5, BTBD2, TCF3, FBXL19, DVL1, PRR12, ZNF512B, CPSF1, HIRA, CIC,
AKT1, ZNF768, SLC2A4RG, PKN1, ANAPC2, PTPA, ZC3H7B, KDM5C, DUS1L, MTA1, GNB2, EIF4G1, GCN1, MGAT4B, ATXN2L, SBF1, ESRRA, PIEZO1, MLLT1, SYMPK, TNRC18, DAZAP1, IRF2BP1, APH1A, CIZ1,
DNM2, ATAD3A, CHERP, CSNK1G2, LMNB2, ZNF787, POM121, NEURL4, FBRS, ATN1, SREBF1, ARFGAP1, BLTP2, LRP5, NCOR2, SF1, RAI1, LENG8, UBTF, STRN4, SEC16A, NUP210, PKD1P1, CARM1, NOP9,
PSMD3, SDF4, SLC25A10, SRRM2, NFE2L1, ARHGDIA, ILF3, SEPTIN9, MTA2, PLXNB2, SF3A2, ZDHHC8, PTPN23, POLRMT, INCENP, ATXN7L3, PBX2, REXO1, ANKRD52, PFKL, USP19, ACIN1, LONP1, TRAF4, SZRD1,
SND1, SART1, SH3GLB2, MINK1, TTLL12, PRRC2B, SMARCD2, PPP1R9B, DCAF15, GIGYF1, FASN, TELO2, HNRNPUL2-BSCL2, MKNK2, ABL1, CLCN7, FAM120A, CPSF7, WIZ, LARP1, UBQLN4, ATP13A1, MYBBP1A, GNB1, AKT1S1,
ERGIC1, KMT2B, NHSL3, AGRN, DDX54, LZTS2, GRINA, STK11, MARK2, USP5, CTDNEP1, UBA1, TBC1D9B, PIK3R2, KLF16, NCLN, ZBTB7B, RAB1B, CCAR2, RPS6KA4, SRRT, LSM14B, AP3D1, CANT1, RNF40,
PRPF8, ACTN4, EIF3B, ZNF664, TLE5, SSRP1, MAP2K2, MLLT6, GLYR1, FUS, RECQL4, TPRN, POLD1, TNPO2, GSK3A, TSSK5P, PPP1R12C, RAB35, SF3A1, TAF15, SACK1H, P4HB, CLASRP, INO80E, FAM168B,
SUPT6H, OGFR, CHMP4B, RNF187, ARF3, CEP170B, BOP1, DVL3, EIF4H, THOP1, SLC38A10, MLEC, ZNF777, UBE2M, GATAD2A, GRK2, CAPNS1, LRRC59, HNRNPUL2, WDTC1, MAP3K11, PES1, RPL8, ADAM15, PLCB3,
RPL7A, NDOR1, GTF3C1, PHRF1, DGCR2, NUCB1, ZNF282, PGAP6, INF2, H1-10, GIT1, SH3BP5L, KAT2A, EIF3C, ELOCP4, NMTRS-TGA3-1, IGHD1-1, IGHD1-14, IGHD1-20, IGHD1-26, IGHD1-7, IGHD1OR15-1A, IGHD1OR15-1B, IGHD2-21, IGHD4-11,
IGHD4-17, IGHD4-23, IGHD4-4, IGHD4OR15-4A, IGHD4OR15-4B, IGHD5-12, IGHD5-18, IGHD5-24, IGHD5-5, IGHD5OR15-5A, IGHD5OR15-5B, IGHD6-13, IGHD6-19, IGHD6-25, IGHD6-6, IGHD7-27, IGHVIII-22-2, TRBD1, TRDD1, TRDD2, TRDD3, TRIM60P10Y, PLCG1, RAD23B, HNRNPAB,
GIPC1, MID1IP1, TSPY21P, SAPCD2, OGDH, KRTAP5-14P, ELOCP13, SNRNP200, KIFC1, YWHAEP2, ACADVL, TRRAP, PRKACA, IGHD3OR15-3A, IGHD3OR15-3B, CAD, MTND3P3, TSPY16P, NOC2L, CHPF2, LMNB1, SETD1A, NUMA1, KIAA2013, HSF1
